Set: Gout
Species: Homo sapiens
Database: Harmonizome dataset CTD Gene-Disease Associations
Description: Hereditary metabolic disorder characterized by recurrent acute arthritis, hyperuricemia and deposition of sodium urate in and around the joints, sometimes with formation of uric acid calculi. (Experimental Factor Ontology, EFO_0004274)
Link: http://ctdbase.org/detail.go?type=disease&acc=MESH:D006073
Set type: disease
Association: gene-disease associations by manual literature curation
Measurement: association by literature curation

Genes (59):
ALDH16A1, SLC2A9, CAT, IL1B, TNF, CCL2, PTGS2, ABCB11, IL6, SLC22A12, SLC22A6, PPARG, NOS3, VEGFA, JUN, ABCC4, REN, CDKN1A, CDKN1B, ABCC2, ABCC1, RELA, SERPINE1, IL1A, TGFB1,
ADIPOQ, EDN1, MPO, PPARD, CDH1, TP53, HMOX1, PPARA, NOS2, CCND1, IL12B, CYP2C9, NFKB1, IFNG, MYC, FOS, ICAM1, CASP8, PCNA, NFKBIA, FAS, GDF15, BAX, SLC22A1, DDIT3,
SOD2, FASN, SLC22A8, SLC22A9, TJP1, CDK2, CASP6, CA2, BCL2
